Set: PMC9117939-mmc4.xlsx-Table S3-Table S3 The List Of MSC-CM-regulated Putative Kinases Which Was Enriched By Kinase Enrichment Analysis KEA2 MSC
Species: Homo sapiens
Database: Enrichr library Rummagene transcription factors
Study: PMC9117939
Set type: gene sets mined from supplementary tables of open-access papers
Resource: https://rummagene.com/

Genes (10):
- GSK3B (glycogen synthase kinase 3 beta)
- MAPK1 (mitogen-activated protein kinase 1)
- CSNK1A1 (casein kinase 1 alpha 1)
- MAPK14 (mitogen-activated protein kinase 14)
- MAPK8 (mitogen-activated protein kinase 8)
- CDK2 (cyclin dependent kinase 2)
- RPS6KA3 (ribosomal protein S6 kinase A3)
- MAPK3 (mitogen-activated protein kinase 3)
- PRKACB (protein kinase cAMP-activated catalytic subunit beta)
- MAPK9 (mitogen-activated protein kinase 9)
